# R4stL

Organism: Caenorhabditis elegans
Source: Alliance of Genome Resources curated wild-type expression

Post-embryonic cell of pedigree V6L.pppapapp, male sensory rays, structural cell.

Genes expressed here (4):
- mab-7 (Protein male abnormal 7): (Nematoda Life Stage, in situ reporter) PMID:17959165
- unc-130 (Forkhead box protein unc-130): (Nematoda Life Stage, in situ reporter) PMID:11018016
- ram-5 (ZP domain-containing protein): (Nematoda Life Stage, in situ reporter) PMID:10899109
- sin-3 (Paired amphipathic helix protein sin-3): (Nematoda Life Stage, in situ reporter) PMID:17506990

Identifier: WBbt:0004026
Synonyms: V6L.pppapapp
Parent terms: is a post-embryonic cell; is a ray structural cell; part of ray 4 left
